Gene set: GOBP_VIRAL_BUDDING
Species: Mus musculus
Database: MSigDB 2026.2.Mm, GO biological process
Description: viral budding
Exact source: GO:0046755

Members (19):
- Chmp3 (charged multivesicular body protein 3)
- Tsg101 (tumor susceptibility gene 101)
- Vps37c (vacuolar protein sorting 37C)
- Vps4a (vacuolar protein sorting 4A)
- Nedd4 (neural precursor cell expressed, developmentally down-regulated 4)
- Chmp6 (charged multivesicular body protein 6)
- Mvb12b (multivesicular body subunit 12B)
- Chmp1b (charged multivesicular body protein 1B)
- Mvb12a (multivesicular body subunit 12A)
- Chmp5 (charged multivesicular body protein 5)
- Chmp1a (charged multivesicular body protein 1A)
- Chmp2a (charged multivesicular body protein 2A)
- Vps4b (vacuolar protein sorting 4B)
- Lrsam1 (leucine rich repeat and sterile alpha motif containing 1)
- Vps37b (vacuolar protein sorting 37B)
- Chmp2b (charged multivesicular body protein 2B)
- Chmp7 (charged multivesicular body protein 7)
- Pdcd6ip (programmed cell death 6 interacting protein)
- Chmp4c (charged multivesicular body protein 4C)
